Organism: Homo sapiens
Source: Harmonizome dataset GDSC Cell Line Gene Expression Profiles
Set type: cell line
Association: gene-cell line associations by differential expression of gene across cell lines
Measurement: gene expression by microarray

High expression (143):
- GABBR2 (gamma-aminobutyric acid type B receptor subunit 2)
- KCTD9 (potassium channel tetramerization domain containing 9)
- GRIA1 (glutamate ionotropic receptor AMPA type subunit 1)
- ADARB1 (adenosine deaminase RNA specific B1)
- OGDHL (oxoglutarate dehydrogenase L)
- CHST7 (carbohydrate sulfotransferase 7)
- NF2 (NF2, moesin-ezrin-radixin like (MERLIN) tumor suppressor)
- SOX3 (SRY-box transcription factor 3)
- FNDC4 (fibronectin type III domain containing 4)
- DNMBP (dynamin binding protein)
- TOM1L2 (target of myb1 like 2 membrane trafficking protein)
- NRCAM (neuronal cell adhesion molecule)
- CEND1 (cell cycle exit and neuronal differentiation 1)
- MCHR1 (melanin concentrating hormone receptor 1)
- NLRP1 (NLR family pyrin domain containing 1)
- ELOVL6 (ELOVL fatty acid elongase 6)
- PREP (prolyl endopeptidase)
- B3GNT4 (UDP-GlcNAc:betaGal beta-1,3-N-acetylglucosaminyltransferase 4)
- SIK2 (salt inducible kinase 2)
- TRIM45 (tripartite motif containing 45)
- CDH4 (cadherin 4)
- ARHGEF4 (Rho guanine nucleotide exchange factor 4)
- CNR1 (cannabinoid receptor 1)
- STAMBP (STAM binding protein)
- PRDX6 (peroxiredoxin 6)
- EML1 (EMAP like 1)
- PHLPP2 (PH domain and leucine rich repeat protein phosphatase 2)
- EGF (epidermal growth factor)
- ENC1 (ectodermal-neural cortex 1)
- FLG (filaggrin)
- MFGE8 (milk fat globule EGF and factor V/VIII domain containing)
- EFNB2 (ephrin B2)
- PTCH2 (patched 2)
- METRN (meteorin, glial cell differentiation regulator)
- HOXD12 (homeobox D12)
- SYNJ2 (synaptojanin 2)
- TMEM9B (TMEM9 domain family member B)
- PPP2R2B (protein phosphatase 2 regulatory subunit Bbeta)
- SORBS2 (sorbin and SH3 domain containing 2)
- NTRK3 (neurotrophic receptor tyrosine kinase 3)
- LGI1 (leucine rich glioma inactivated 1)
- MAP3K5 (mitogen-activated protein kinase kinase kinase 5)
- PEPD (peptidase D)
- BICD1 (BICD cargo adaptor 1)
- CDO1 (cysteine dioxygenase type 1)
- EEA1 (early endosome antigen 1)
- GTF2H5 (general transcription factor IIH subunit 5)
- LYPD1 (LY6/PLAUR domain containing 1)
- USP46 (ubiquitin specific peptidase 46)
- ENDOD1 (endonuclease domain containing 1)
- CHST3 (carbohydrate sulfotransferase 3)
- GATM (glycine amidinotransferase)
- TMOD1 (tropomodulin 1)
- MFAP5 (microfibril associated protein 5)
- PTPN9 (protein tyrosine phosphatase non-receptor type 9)
- GAP43 (growth associated protein 43)
- GFAP (glial fibrillary acidic protein)
- PROP1 (PROP paired-like homeobox 1)
- SLC2A8 (solute carrier family 2 member 8)
- FABP7 (fatty acid binding protein 7)
- MTCL1 (microtubule crosslinking factor 1)
- TMEM100 (transmembrane protein 100)
- SCUBE2 (signal peptide, CUB domain and EGF like domain containing 2)
- RBP1 (retinol binding protein 1)
- MALT1 (MALT1 paracaspase)
- TACC1 (transforming acidic coiled-coil containing protein 1)
- COL4A6 (collagen type IV alpha 6 chain)
- TNFSF4 (TNF superfamily member 4)
- CRAT (carnitine O-acetyltransferase)
- PSPH (phosphoserine phosphatase)
- SEC14L2 (SEC14 like lipid binding 2)
- KLHDC8A (kelch domain containing 8A)
- PEX14 (peroxisomal biogenesis factor 14)
- SCD5 (stearoyl-CoA desaturase 5)
- SEPTIN2 (septin 2)
- CACNG4 (calcium voltage-gated channel auxiliary subunit gamma 4)
- LALBA (lactalbumin alpha)
- KLHL20 (kelch like family member 20)
- SLC16A1 (solute carrier family 16 member 1)
- CSRP2 (cysteine and glycine rich protein 2)
- LRRC2 (leucine rich repeat containing 2)
- MAF (MAF bZIP transcription factor)
- NUDT4 (nudix hydrolase 4)
- CD34 (CD34 molecule)
- SMPD1 (sphingomyelin phosphodiesterase 1)
- CNIH3 (cornichon family AMPA receptor auxiliary protein 3)
- RAB31 (RAB31, member RAS oncogene family)
- CSDC2 (cold shock domain containing C2)
- FZD1 (frizzled class receptor 1)
- ZNF365 (zinc finger protein 365)
- DIRAS3 (DIRAS family GTPase 3)
- ST8SIA5 (ST8 alpha-N-acetyl-neuraminide alpha-2,8-sialyltransferase 5)
- ABCA1 (ATP binding cassette subfamily A member 1)
- ANKS1B (ankyrin repeat and sterile alpha motif domain containing 1B)
- WEE1 (WEE1 G2 checkpoint kinase)
- NEDD9 (neural precursor cell expressed, developmentally down-regulated 9)
- AP4M1 (adaptor related protein complex 4 subunit mu 1)
- FOXD1 (forkhead box D1)
- RAB40B (RAB40B, member RAS oncogene family)
- DIABLO (diablo IAP-binding mitochondrial protein)
- SH3BP4 (SH3 domain binding protein 4)
- DDX24 (DEAD-box helicase 24)
- SCARA3 (scavenger receptor class A member 3)
- SOD3 (superoxide dismutase 3)
- SEC14L1 (SEC14 like lipid binding 1)
- TEX2 (testis expressed 2)
- ECE2 (endothelin converting enzyme 2)
- MACF1 (microtubule actin crosslinking factor 1)
- PMEPA1 (prostate transmembrane protein, androgen induced 1)
- NES (nestin)
- SORBS1 (sorbin and SH3 domain containing 1)
- PRKCQ (protein kinase C theta)
- VAX2 (ventral anterior homeobox 2)
- MYH9 (myosin heavy chain 9)
- RYR3 (ryanodine receptor 3)
- HOMER2 (homer scaffold protein 2)
- MEIS2 (Meis homeobox 2)
- OPCML (opioid binding protein/cell adhesion molecule like)
- HDAC3 (histone deacetylase 3)
- SCG2 (secretogranin II)
- DUX1 (double homeobox 1)
- PGC (progastricsin)
- GPM6B (glycoprotein M6B)
- GPC4 (glypican 4)
- SFRP4 (secreted frizzled related protein 4)
- ARSF (arylsulfatase F)
- COL4A3 (collagen type IV alpha 3 chain)
- PDP1 (pyruvate dehydrogenase phosphatase catalytic subunit 1)
- PIPOX (pipecolic acid and sarcosine oxidase)
- CXCL14 (C-X-C motif chemokine ligand 14)
- PDGFRA (platelet derived growth factor receptor alpha)
- ANXA2P3 (annexin A2 pseudogene 3)
- NBEA (neurobeachin)
- EFEMP2 (EGF-like fibulin extracellular matrix protein 2)
- SCHIP1 (schwannomin interacting protein 1)
- MXRA7 (matrix remodeling associated 7)
- ACTR3B (actin related protein 3B)
- PHLPP1 (PH domain and leucine rich repeat protein phosphatase 1)
- SOX5 (SRY-box transcription factor 5)
- CYP46A1 (cytochrome P450 family 46 subfamily A member 1)
- FBXO21 (F-box protein 21)
- PTN (pleiotrophin)
- CNDP2 (carnosine dipeptidase 2)

Low expression (156):
SNHG3 TIMM50 H2BC10 DCAF13 CRHR2 H2BC7 PARK7 RERE TLK2 VAMP3 PPID AATF NSD3 LRPPRC FCER1G PFDN6 NCBP1 GTF3C5 CXXC4 KLHL29 ZNF185 COL11A2 CELA2A DPH2 SLC26A6
GNL3 LHX1 GRTP1 DDIT4 SLC7A5 EXOSC5 PER3 ARID3A SLC39A8 MTIF2 CDON CYP2R1 FZD6 ZNF281 KRT9 TBC1D4 FASTKD4 UTY CLMN SLC39A4 HNF1B MYLIP HDAC5 POLR3G DPYS
GLCE FLJ21369 IL1R1 MTUS1 MED26 CR1 HOXA3 FKBP5 DHX35 KLF1 AFDN NFYA TNS1 MYBBP1A CEBPB PTPRO SDHB DSC3 EIF1 POMT2 ARID5A PREB ONECUT1 NFKB2 RSL1D1
MYOZ1 ABT1 GMPR NPHP4 CBX4 EPHB3 PLAA ELF3 GSTA3 RGS1 CAD KRT83 QPCTL NR2F2 PSME4 LINC00312 PRDM2 CYLC1 PMAIP1 AIM2 KPNA5 NRIP2 CRLF1 EIF2S3 PIP
DTWD1 GPATCH3 SOCS1 GP6 PLCB4 ZIM2 RNGTT TGFBR3 FCN2 DNAAF11 MKRN2 VRK2 EDN3 KCNB2 ALDH1A2 ADRA2C SLC30A4 VEGFA GCLC SDAD1 THADA H4C4 ADAMTS13 GNA13 H3C11
SIRAL2 DENND1C FGF22 GAS7 BASP1 ATP2B3 TONSL IFT74 C2CD2L SCGN ZNF652 SIX2 GNL3L SPTBN2 DR1 ABCA5 PARP8 SERTAD2 NPL H2BC9 IL36G DHPS MTF2 RPA2 HOXC11
NELL2 TG DDX21 NLE1 SMG7-AS1 ZNHIT3

Gene set: D-502MG
